Gene list: Corneal endothelial dystrophy type 2
Species: Homo sapiens
Database: Enrichr library Rare Diseases AutoRIF Gene Lists
Set type: genes associated with a disease
Resource: https://amp.pharm.mssm.edu/geneshot/

Genes (9):
- AGBL1 (AGBL carboxypeptidase 1)
- CASP3 (caspase 3)
- HEBP1 (heme binding protein 1)
- HMOX1 (heme oxygenase 1)
- LOXHD1 (lipoxygenase homology PLAT domains 1)
- NFE2L2 (NFE2 like bZIP transcription factor 2)
- NQO1 (NAD(P)H quinone dehydrogenase 1)
- SLC4A11 (solute carrier family 4 member 11)
- TERT (telomerase reverse transcriptase)
